Regulator: CNOT6 (CCR4-NOT transcription complex subunit 6)
Species: Homo sapiens
Database: RegNetwork

Targets (3):
- CNOT8 (CCR4-NOT transcription complex subunit 8)
- CNOT6 (CCR4-NOT transcription complex subunit 6)
- CNOT7 (CCR4-NOT transcription complex subunit 7)
